Phenotype: mitotic G1 phase
Species: Danio rerio
Database: ZFIN single-gene phenotypes, by affected structure or process
Description: The cell cycle 'gap' phase which is the interval between the completion of DNA segregation by mitosis and the beginning of DNA synthesis.
Identifier: GO:0000080
Synonyms: G1 phase of mitotic cell cycle
Parent terms: is a G1 phase; part of mitotic interphase
Aspect: biological process

Genes whose perturbation gives this phenotype (2):
- cdc6 (cell division cycle 6 homolog (S. cerevisiae)): (decreased occurrence) cdc6<tsu4305/tsu4305> ZDB-PUB-171007-1
- ddx18 (DEAD-box helicase 18): (arrested) ddx18<hi1727Tg/hi1727Tg>; zdf11Tg ZDB-PUB-110613-24
